microRNA set: positive regulation of epithelial cell differentiation (GO:0030858)
Species: Homo sapiens
Database: miEAA, GO Annotations indirect mature

microRNAs (38):
hsa-let-7b-5p, hsa-miR-1-3p, hsa-miR-101-3p, hsa-miR-101-5p, hsa-miR-105-5p, hsa-miR-124-3p, hsa-miR-1247-5p, hsa-miR-1323, hsa-miR-136-5p, hsa-miR-138-5p, hsa-miR-140-5p, hsa-miR-145-5p, hsa-miR-18b-5p, hsa-miR-199a-5p, hsa-miR-206, hsa-miR-3194-3p, hsa-miR-329-3p, hsa-miR-335-5p, hsa-miR-338-5p, hsa-miR-362-3p, hsa-miR-3714, hsa-miR-3910, hsa-miR-4691-5p, hsa-miR-4793-5p, hsa-miR-495-3p,
hsa-miR-506-3p, hsa-miR-515-5p, hsa-miR-518b, hsa-miR-5196-3p, hsa-miR-519e-5p, hsa-miR-524-5p, hsa-miR-548o-3p, hsa-miR-5691, hsa-miR-592, hsa-miR-6792-3p, hsa-miR-6805-3p, hsa-miR-6884-3p, hsa-miR-8485
